Gene list: PMC11195173-NIHPP2024.06.14.598925v1-supplement-1.pdf-58-SOX6_SOX6
Species: Homo sapiens
Database: Harmonizome dataset Rummagene Transcription Factor Associations 2026
Study: PMC11195173
Set type: transcription factor
Association: gene-transcription factor associations from automated text-mining of biomedical literature
Measurement: association by text-mining

Genes (78):
JDP2 TBX1 NFE2L2 SOX11 PURA MBD1 EBF1 TFDP1 PRDM1 TCF7L1 HIC2 TEAD1 SOX10 CUX2 INSM1 MTF1 FOXP1 NR2F2 MEOX2 HDX ZNF713 EGR1 FOXN3 BCL11B MYC
PBX3 ZFY NR3C2 NFIB ESRRB ISL2 BCL11A PITX3 HIVEP2 NHLH1 NFIL3 ZEB1 PLAGL1 DLX2 BARX2 TFAP2D KLF1 NFYA REL NFIA GLIS3 RFX7 NR4A2 POU6F2 SCRT2
NPAS4 ETV3 KLF7 NR3C1 MSX2 IKZF4 DMRT1 MEIS2 NPAS2 ZBTB1 RFX4 RREB1 MEF2C ZNF320 BATF3 ATF3 EGR3 AHRR POU3F4 HIVEP3 ETV5 KLF6 KLF8 RORB CEBPD
TAL1 EOMES BBX
